GO term: detection of oxidative stress
Species: Homo sapiens
Database: Gene Ontology annotations
Description: The series of events in which a stimulus indicating oxidative stress is received and converted into a molecular signal.
Identifier: GO:0070994
Parent terms: is a response to oxidative stress
Aspect: biological process
Evidence codes: IEA electronic annotation

Genes annotated directly (1):
- PARK7 (Parkinsonism associated deglycase): involved in, IEA
